Organism: Xenopus tropicalis
Source: Alliance of Genome Resources disease annotations
Evidence codes: IEA electronic annotation

Associated genes (1):
- ahr (aryl hydrocarbon receptor): implicated via orthology, IEA based on AHR (Hsa)

Disease: retinitis pigmentosa 85
A retinitis pigmentosa that has material basis in homozygous or compound heterozygous mutation in AHR on chromosome 7p21.1.
Identifier: DOID:0112142
Synonyms: RP85
Parent terms: is a autosomal recessive disease; is a retinitis pigmentosa
